Organism: Homo sapiens
Source: GenCC gene-disease validity submissions

Genes (1):
- PITX2 (paired like homeodomain 2): definitive (autosomal dominant, Ambry Genetics); strong (autosomal dominant, Labcorp Genetics (formerly Invitae)) PMID:355080 PMID:2167748; definitive (autosomal dominant, G2P) PMID:7581385 PMID:8942889

Disease: Axenfeld-Rieger syndrome type 1
Identifier: MONDO:0008386
